microRNA set: positive regulation of receptor signaling pathway via STAT (GO:1904894)
Species: Homo sapiens
Database: miEAA, GO Annotations indirect mature

microRNAs (151):
hsa-let-7a-5p, hsa-let-7c-5p, hsa-let-7f-5p, hsa-miR-1-3p, hsa-miR-106a-5p, hsa-miR-107, hsa-miR-122-5p, hsa-miR-1228-3p, hsa-miR-1236-3p, hsa-miR-124-3p, hsa-miR-125a-3p, hsa-miR-1266-5p, hsa-miR-1269a, hsa-miR-1269b, hsa-miR-130a-3p, hsa-miR-130a-5p, hsa-miR-136-5p, hsa-miR-142-3p, hsa-miR-144-3p, hsa-miR-146a-5p, hsa-miR-146b-5p, hsa-miR-149-5p, hsa-miR-155-5p, hsa-miR-15b-5p, hsa-miR-17-5p,
hsa-miR-181a-5p, hsa-miR-185-5p, hsa-miR-190a-5p, hsa-miR-190b-5p, hsa-miR-1913, hsa-miR-193b-5p, hsa-miR-19b-3p, hsa-miR-203a-3p, hsa-miR-21-5p, hsa-miR-211-3p, hsa-miR-211-5p, hsa-miR-223-3p, hsa-miR-23a-3p, hsa-miR-23b-3p, hsa-miR-23c, hsa-miR-24-3p, hsa-miR-26a-5p, hsa-miR-26b-5p, hsa-miR-299-5p, hsa-miR-29b-1-5p, hsa-miR-29b-2-5p, hsa-miR-29b-3p, hsa-miR-3121-5p, hsa-miR-3155a, hsa-miR-3155b,
hsa-miR-3170, hsa-miR-3199, hsa-miR-32-3p, hsa-miR-324-3p, hsa-miR-329-3p, hsa-miR-335-5p, hsa-miR-362-3p, hsa-miR-3652, hsa-miR-365a-3p, hsa-miR-365a-5p, hsa-miR-365b-5p, hsa-miR-3667-3p, hsa-miR-3680-5p, hsa-miR-3682-3p, hsa-miR-377-3p, hsa-miR-3924, hsa-miR-3925-3p, hsa-miR-3941, hsa-miR-3943, hsa-miR-422a, hsa-miR-4270, hsa-miR-4279, hsa-miR-4323, hsa-miR-4430, hsa-miR-4438,
hsa-miR-4441, hsa-miR-4474-3p, hsa-miR-4505, hsa-miR-4518, hsa-miR-451a, hsa-miR-4520-2-3p, hsa-miR-4529-3p, hsa-miR-4688, hsa-miR-4690-3p, hsa-miR-4695-5p, hsa-miR-4775, hsa-miR-484, hsa-miR-485-3p, hsa-miR-5001-3p, hsa-miR-5009-5p, hsa-miR-502-3p, hsa-miR-515-5p, hsa-miR-5189-3p, hsa-miR-519e-5p, hsa-miR-539-3p, hsa-miR-5581-3p, hsa-miR-5681a, hsa-miR-5685, hsa-miR-5699-5p, hsa-miR-574-3p,
hsa-miR-5787, hsa-miR-590-5p, hsa-miR-603, hsa-miR-6072, hsa-miR-6131, hsa-miR-629-3p, hsa-miR-633, hsa-miR-6505-3p, hsa-miR-6511a-3p, hsa-miR-6511b-3p, hsa-miR-652-5p, hsa-miR-663a, hsa-miR-665, hsa-miR-6732-3p, hsa-miR-6738-3p, hsa-miR-6742-5p, hsa-miR-6743-5p, hsa-miR-675-5p, hsa-miR-6754-5p, hsa-miR-6756-5p, hsa-miR-6766-5p, hsa-miR-6768-5p, hsa-miR-6769a-3p, hsa-miR-6793-3p, hsa-miR-6842-3p,
hsa-miR-6845-3p, hsa-miR-6855-5p, hsa-miR-6872-3p, hsa-miR-6881-3p, hsa-miR-6886-3p, hsa-miR-6891-3p, hsa-miR-6894-5p, hsa-miR-7154-3p, hsa-miR-744-5p, hsa-miR-765, hsa-miR-766-3p, hsa-miR-766-5p, hsa-miR-769-5p, hsa-miR-7847-3p, hsa-miR-7850-5p, hsa-miR-8052, hsa-miR-8058, hsa-miR-8485, hsa-miR-877-3p, hsa-miR-889-5p, hsa-miR-9-5p, hsa-miR-92a-2-5p, hsa-miR-93-5p, hsa-miR-938, hsa-miR-942-3p,
hsa-miR-98-5p
